# G-292, Clone A141B1

Organism: Homo sapiens
Source: Enrichr library DepMap CRISPR GeneDependency CellLines 2023
Set type: genes whose CRISPR knockout reduces the fitness of a cancer cell line
Resource: https://depmap.org/

Genes (276):
OR7G2, TLN1, BET1, H3C3, ITGB5, TACC3, SRSF4, ARPP19, TIPARP, PTK2, TPRKB, PFDN4, CNOT9, UBIAD1, ISCA1, NUP35, TROAP, RMND5A, GATAD2A, SMARCAL1, LAGE3, FOXO3, ASCC3, BRPF1, TXNRD1,
POM121, MED24, CTDNEP1, PDCL, IGSF3, EDC4, BARD1, WAC, PSTK, SVBP, EAF1, STK11, CDRT15, EIF4E2, JUN, DDA1, ZBTB7A, OR8I2, CACYBP, GOLGA8R, TUFM, MEN1, ARID4B, PC, BRAT1,
KMT2A, TSPYL5, PRAMEF18, DOT1L, LIG1, EEFSEC, KRAS, SETD2, STXBP3, AAR2, TMEM41B, FGFR1OP2, MT1G, GAGE12H, CBLL1, PSMG1, INTS15, VPS53, ATP5MG, GMNN, NSRP1, NCDN, PTTG1, LIN9, SCYL1,
ALG10B, FBXW10B, PYURF, EGLN1, RPL41, CHD1, RSPH9, BCL9, PDZD4, USP17L13, CDS2, C9orf78, SGO2, CCDC12, ELMO2, RGPD4, RANBP1, UNC50, CBFB, ICE2, TAF13, PDCL3, E2F3, MIOS, RSRC2,
CXCL1, NACA2, SYNCRIP, ENSA, TFAP4, GGNBP2, MKRN1, STRIP1, EP300, NFYA, H3-4, MATN1, ATP23, MARCHF9, NFKBIE, LGALS9, SDHAF2, PKN2, PI4KB, IL6ST, FRS2, GOLT1B, TEAD1, PSMF1, CYB5R4,
PXN, ZNF468, SRRM2, GOSR1, CSH2, ANAPC13, CTC1, OTUD5, SAP130, KMT5B, H3C11, SMIM3, TADA1, FGFR1, FOSL1, CD2BP2, MBTD1, RBM12, PIK3CA, NUP58, RRAGA, H2AC7, UBE2H, FERMT2, RRAGC,
PABIR1, TSC22D2, ZNF91, WDR26, TSEN34, CIAO2A, SNRNP48, EIF5AL1, RNF40, EXT2, UBE2V1, FOXK1, AP1G1, EXTL3, CUL2, GID8, EXT1, CEP85, NFRKB, CWC25, MED7, RELA, PCNX3, APC, MT2A,
MBNL1, YEATS2, SUB1, INTS14, ZZZ3, SOCS3, SLIRP, CHKA, ZBTB12, CDK5RAP3, C19orf25, ELOA, PLCG1, TRIM43, TRIP13, UBE2S, FRG2C, RNF25, INHBE, UBB, TAF6L, CDC25B, LENG1, VTI1B, TRAPPC13,
COG4, KIF18B, OTUB1, MANF, KRTAP10-9, UBA6, HMGN1, PRKAR1A, H2AC25, OR5L2, RIC8A, USP18, CXXC1, ARPC2, CCDC43, POT1, MED10, DCTN1, CCDC144A, JUNB, BIRC6, PPM1G, MATR3, EXOC8, SLC35B2,
VPS16, DICER1, ERCC6L, KIF14, TAF1D, TCERG1, EFNA3, INTS13, COG2, NME2, C3orf38, HNRNPA1, HDAC2, LENG8, DROSHA, SEC62, UBE2Z, BTAF1, ESCO2, GON4L, CNN2, PIGS, PNISR, LRRC37A3, ARMC5,
DERL2, FZR1, PRPF39, RANBP9, DCP2, UBR5, KPNA2, FOLH1, H2AC8, ITGAV, KRTCAP2, HEXIM1, SPAG5, ATP2B1, FOXC2, POLR3D, CD276, MAEA, LPAR1, B3GAT3, WWTR1, NIPBL, ABHD17A, VCL, PIGY,
TBC1D28
